Organism: Mus musculus
Source: CellMarker 2.0
Tissue: Ovary
Condition: Epithelial ovarian cancer

Marker genes (1):
- Ptprc (protein tyrosine phosphatase receptor type C): experiment (PMID 31049165)

Cell type: Leukocyte, Ovary, Epithelial ovarian cancer
Cell Ontology: CL:0000738
Papers: Interrelations of Sphingolipid and Lysophosphatidate Signaling with Immune System in Ovarian Cancer. Computational and structural biotechnology journal 2019 (PMID 31049165)
